Organism: Mus musculus (genes given as human orthologs)
Source: Harmonizome dataset Allen Brain Atlas Adult Mouse Brain Tissue Gene Expression Profiles
Set type: tissue
Association: gene-tissue associations by differential expression of gene across tissues
Measurement: gene expression by in situ hybridization

High expression (444):
OTOF PPP1R2 WNT2 OSBPL8 ZBED3 GNG7 TRERF1 CYP3A7 PDE8B PTTG1IP SNX25 RXRG RGS9 SMG5 SRPK1 ADD2 CLIP4 PRM3 ARGLU1 STIL TRANK1 SLC22A1 RRAD GPR149 TMTC1
AP1S1 DRD1 CACNA2D3 LRRK2 ERLIN1 BCR FILIP1 CCM2 MRTO4 GPR83 HIRIP3 ARL13B SYTL5 LZTS3 DNMBP WFS1 STRN GPRIN3 SELE CHRM4 CRYBG3 MAP2K1 TAC1 GNB5 EFHC2
FLRT3 RBM34 CA11 MYT1L E2F2 SH3RF2 TMEM213 ARG2 FIS1 RASGRP2 SPATA13 RASD2 INTS10 PDE7B ROBO1 GUCY1A1 NUP93 TOMM70 PCDHA6 CD3D ELMOD1 TET2 SNIP1 FCHO1 PITPNM2
RARB GNAL CHMP1B TMEM88 CCDC187 C1QTNF7 ZSWIM6 KIAA0232 PARD3 PCDHGA7 CALR3 GPR88 CDC42EP3 TBC1D8 SH2D5 PPP1R7 INF2 MCHR1 SERTAD4 SERTAD2 PDE10A VLDLR IRAK3 LINGO3 NRP2
B3GNT2 DDX17 ADCY5 LUC7L2 CACNA1H PIK3C2B POLR3D CBR3 ZNRF1 TESC COX15 CDK17 ABLIM2 PENK GARIN1B WNK4 SLC41A1 PCP4 CYRIA HAND1 AREL1 HSCB SPATA6 RIC8B ACTL6B
DDX5 HNRNPC ITGB8 PLEKHA5 TRPS1 ADORA2A ZC3H11D ATP2B2 GPR6 PER2 LENEP SPRY2 RYR1 USP28 PRSS46P PRR15L NAB2 PPP2R2A WNT8A STXBP2 SPOP PCDHB12 GRIK5 IVNS1ABP KCNA5
RPS6KA3 RAB40B HHIPL1 DPF1 HFM1 KCNK2 NLRP9 LIPI GCNT3 ACY1 CHMP4C KAZN MEF2D NQO1 PEBP4 POU3F4 PHACTR1 CAMK2B PPP1R18 GPR152 RBM18 NTS BTAF1 SPEG SLC30A2
STRIP2 SMPD3 SUN2 HNRNPU SMAD4 PPP1R9A PTGES SPATA2L NETO1 SERPINA9 GSG1L TIAM1 HOXD3 LRRTM3 ZNF827 DEPP1 SYNDIG1L TSPAN7 DRD2 GLCCI1 CDK19 OXCT1 FBXO48 ZNF76 KCNIP2
SLC22A3 YBX1 GDF1 FHIP2B DGAT2 AZI2 NGEF CHTF8 NANP ITM2C BCO1 IL2RG IFNAR1 FOXL1 MYO1B ECSIT PPP3CA ISL1 CNOT6L PDYN MRO BRWD3 RNASEL WDPCP SLC1A7
ADRA2C PPP1CA TSLIG1 TWF1 UPB1 CDCA8 ERBB4 SLC4A11 DHX40 DGKH SHANK2 ANK3 CRY2 RPS6KA5 CTU1 SLPI HTR2A ERC2 CHN1 MTA2 ELAPOR1 PELI1 GPR26 DTX3 WDR37
BTG3 DOLPP1 CD96 TMOD1 AVIL MRTFB CDHR3 GMEB2 GRIN1 TIFAB CYP46A1 PAPOLA KCNJ4 PTPN5 VRK2 REM2 ASPHD2 DGKB CCDC9B SIPA1L1 INHA ACTR3 PCDHGB3 SMARCD3 NPFFR2
CNGA1 TMTC2 ZSWIM9 PADI4 GNB2 DCUN1D3 PBLD CNOT7 PWP1 SOST CHD4 DMRT1 IL5RA ACTN1 TENM4 AGPAT1 CKB VWA5A MN1 ITGAV CHMP2A DNAJB11 NANOS1 FRAS1 RIOX2
SVBP RCVRN PPTC7 RSPH4A ADCY4 ITK DYRK1A S100A5 ASIC4 CRISP2 UHRF1 NR2C2AP PSMC3IP GORASP1 CA8 YLPM1 GDNF KRT15 TEAD4 PCMTD1 ZNF516 DMRTB1 MCM4 ZNRF2 MAGI2
CRABP2 UTRN ATP5MF-PTCD1 PES1 CEP15 NDUFAF4 GTF2H1 SMIM8 PDE4B ARFRP1 RNPEPL1 MEP1A RBM26 NUP43 CABP5 TAF4 MRTFA GNRH1 ARHGAP10 ARPC2 MEIS2 DOCK3 CRACDL EEFSEC TBX2
FKBP15 PICK1 ERCC8 XXYLT1 SFPQ ABHD2 BCL11B NRG2 KPRP CSMD3 NAB1 GADD45B CFAP206 FXN FBXO8 RRAGD ACTL7A ROMO1 SLC26A5 JCAD WSCD2 MMACHC PDZD8 PALM SON
FAT3 ABCC6 TCF21 DAB1 AEBP2 PHLDA1 NPY1R ADAMTS9 TNFAIP6 DYRK1B STK11 TMEM120B DRD3 F2 PPP3R1 CARM1 SSH2 LIME1 KDM5B XRCC1 CDK7 ARFGAP2 PAPOLB GABRD SPATS1
LIPT1 ROR2 PDE6A ANKLE1 RPS6KA2 RASGEF1A HIP1R UQCRC1 TCF15 PTGR1 DMBT1 TNRC18 CHAD CPNE5 DNAJB4 ANKS4B IGF2BP1 KDM3A CLHC1 CWC27 CEBPD H2AC4 CREM RANGAP1 CALN1
KYNU SMYD3 PLAC1 HABP2 INO80 SMYD1 PIK3R2 NAPA RUBCNL ALCAM RGS20 FXYD4 TEPSIN ZGPAT AHSG ITGA5 IL17B FBXL16 PRRG2

Low expression (509):
CRLS1, RAB4B, IGSF23, JADE3, PPFIBP2, CAST, IFI35, DDX3X, IL10RA, IFNB1, TUBAL3, CD93, FAM161B, LMNTD2, HDX, NUDT7, SLC6A16, SERPINA3, NPDC1, TUT4, COBLL1, ANLN, LSAMP, GLB1L3, AKAP7,
SLC4A8, MID1, ZMAT2, PEX2, TMEM232, ABCG8, ZNF394, CLK3, CATSPER2, CLK1, RABAC1, BACH2, PIGH, PLA2G12A, RAB11A, ARMC3, ENGASE, PGAP4, ODF2, NKAIN2, ZNF496, LY75, TMEM160, CAPNS1, USP35,
DAP, CACNG1, PCNA, GNRHR, LIMK1, TAF6L, IFT81, NOL10, PCDHGC4, FAM234A, DNAH14, DSTN, CCT8, PEPD, AIFM3, FGF21, GGA3, ALDH7A1, ZFYVE26, FAM8A1, HTRA2, UQCR11, OR11H6, ITSN1, ZIC4,
NID1, SCARB2, EPHB3, PYROXD2, BCAP31, CDH22, APAF1, PNLIPRP1, GTPBP8, GRM2, KDM2B, ZBTB6, KLHDC10, KANSL3, THBS4, XKR9, OTOS, C1orf56, TRDMT1, IQCJ, ATE1, TULP4, AGBL1, PNOC, CNN3,
SLC11A1, ABRA, CR1L, PRDM6, AGRP, GNAS, SEPTIN2, DIAPH3, SLC22A4, SLC16A3, PEX5L, RXYLT1, BST1, LY6E, RECQL4, CTPS1, IFTAP, RIMKLB, SHC4, NPRL3, HSP90B1, RUSF1, CCDC191, NCAPG, CRYGB,
LIG4, AKTIP, POLI, KLHDC2, TSEN2, ATP6V1G2, LMO4, ADIPOR2, GP2, PRKCA, ARL5B, AASS, ELAVL1, POLR2A, INSIG1, YPEL4, ZMAT4, KCNRG, RAVER1, YWHAQ, MYBPC1, CD55, SQLE, NARS1, RWDD2A,
DNAJC6, TAFAZZIN, PTCHD3, CLDN17, MAST1, BACE1, ANO10, NTRK3, NAT2, AGXT2, FREY1, SLC7A13, ADAMTSL2, SLC35B1, USP53, SIN3B, OR56A3, NAP1L3, SLC26A1, GLB1, NAP1L4, PPARG, TRIM3, TMEM59L, APBA1,
FEZ2, CD82, IFT122, HUS1B, KREMEN2, EPB41L4A, RAB3D, TRPV1, CACNA1G, CYBC1, HK1, TTLL5, SLC35E3, TRPC4AP, ARFIP1, DLC1, CNNM2, SLC2A10, LAMTOR2, PRSS37, NCKIPSD, SOSTDC1, C5AR1, TMT1A, CRKL,
ALDOB, NFIX, ZNF519, MMAA, SPTLC2, SHPRH, EHMT2, FYTTD1, SOX17, RAB5C, ZNF398, KCNC2, MIPOL1, SGPL1, GRIK1, FGFR3, TFAM, SYNJ2, BCAT1, EIF3F, TMEM145, UTP14C, TSHB, RLIM, ZNF580,
CD83, OPTN, PREPL, LTN1, LMX1A, RNF6, ORMDL2, ACE, MRPL22, RHBDL2, TAF1, BEND6, DAPL1, PROX1, SERINC4, ABCA9, GRIA4, ZNF226, EVPL, PKP3, SYNJ1, PREP, POP4, TSC22D3, SGO1,
ZBTB4, ATP7B, FMO5, EDIL3, OR51S1, RAB37, FGF16, ABHD8, CIB2, PROS1, MROH9, NSUN4, SIAE, PAX7, MALL, ERMARD, GGACT, CEACAM1, PAPSS2, ANKRD13D, SHROOM4, C16orf90, HPGD, FAM185A, PRSS35,
CTBP1, CFDP1, PSMB7, FOXA2, DES, KLHL22, TDP2, CYTH3, NEK8, ADAM9, CD46, DOCK9, KNDC1, CLASP1, OR7C2, CADM3, PGM2L1, RWDD3, EFNA5, SLC22A15, GABRG2, LRRC36, RHOA, LEPR, ZFP37,
RIMOC1, OTX2, TPCN1, PLXDC1, GRID2IP, CDK5RAP2, SLC35F4, MICALL1, RRAGC, TBC1D1, ATP10A, PSMA5, HMBOX1, FILIP1L, GEMIN6, CASKIN1, MCM6, RBM11, DOK7, DMAC2L, RAB33B, THY1, ANKRD17, IQSEC1, ELP1,
PTGER2, SCG3, HSPD1, ZBTB42, GGPS1, FAM149A, KIF5B, PRKAA1, ACADL, JAM3, TEAD1, VAPB, TRAF3, KIF5A, MPDZ, BLOC1S5, CSF1, AK7, CHRNA9, MATN3, MAP7D2, USF3, KDM4C, TMEM150C, BLTP3A,
CHGB, NUP210L, CDC16, PTPN18, MOCS3, NXT2, TBC1D25, STARD4, LMTK1, TBCE, USP25, FLNB, ENDOG, CLPB, SPNS2, HJURP, STX3, AK4, ASTN2, NDUFC1, ME1, C1orf210, HIPK2, TPT1, MAEA,
SLC67A1, FASN, HOXD10, RERE, UBXN11, SRP54, PRDX1, SPARCL1, AKAP13, MARCHF11, BIRC6, RPS10, ALAS2, PPM1A, SLC2A2, PKN3, KRT1, RPS8, PTDSS1, ATM, SRP19, AGAP3, THEM4, G6PC3, EMB,
NPR3, TTC12, ATP6V0A1, SEPTIN7, PSTK, KLHDC3, CBLN1, GNS, NCALD, PDGFRA, STK25, HIGD2A, VAMP5, PSMC1, NR2E3, STAM, CCDC61, BICDL1, PTER, TSSK1B, TECTA, POLR2F, PDPN, OR5I1, HDDC2,
CNRIP1, ARID4B, UGDH, OR51B6, ITPR2, ACAD9, SYBU, MRPS25, IFITM5, FOXJ1, LIG3, PPARD, SLC28A1, NDUFA1, NSDHL, COL12A1, NCOR2, CDCA4, YWHAH, CACNA1S, TSPAN3, NOD1, GRP, DYRK2, PAQR8,
SNAPC3, HYPK, PLA2G7, FPR2, CENPK, LYPD8, COG7, NRIP2, RIC3, DDX51, KIF1A, ELOVL2, ZBTB41, OTOA, SNX32, SLC1A6, STMN2, MAP3K14, NPAS1, NRIP3, GLRX3, MEDAG, MTRR, VAV2, DRG2,
CCDC157, SLC16A1, MAP1B, DIP2A, PALS1, PTPRC, GPRC5C, HES3, LRP8, CHRNB3, NCOA7, ST3GAL3, WNT9A, CNMD, RGS5, IFIT2, ATG4B, ADAMTS2, GPSM3, MTUS2, ZFP91, GABBR2, TSPEAR, UBA2, ESR1,
MTA3, CDHR4, PYGL, FEM1B, GXYLT1, RNF128, UBFD1, AADACL4, AGPAT4

Set: Olfactory tubercle, pyramidal layer
